SNORD41 (Homo sapiens): relations recorded in curated interaction databases

SNORD41 interacts with SHMT2 (BioGRID) [PMID 22658674].